Organism: Homo sapiens
Source: Enrichr library GWAS Catalog 2025
Set type: genes mapped to variants associated with a trait
Resource: https://www.ebi.ac.uk/gwas

Genes (11):
- AP1S3 (adaptor related protein complex 1 subunit sigma 3)
- BCL11B (BCL11 transcription factor B)
- CYP19A1 (cytochrome P450 family 19 subfamily A member 1)
- DOCK1 (dedicator of cytokinesis 1)
- MAGI2 (membrane associated guanylate kinase, WW and PDZ domain containing 2)
- MTCL2 (microtubule crosslinking factor 2)
- NT5C3B (5'-nucleotidase, cytosolic IIIB)
- SCG2 (secretogranin II)
- TIPE3 (TNF alpha induced protein 8 like 3)
- TLDC2 (TBC/LysM-associated domain containing 2)
- ZNF385D (zinc finger protein 385D)

Gene list: AIRWAY WALL THICKNESS
